PC(18:2(9Z,12Z)/22:0)
Homo sapiens, Harmonizome dataset HMDB Metabolites of Enzymes

Link: http://www.hmdb.ca/metabolites/HMDB08150
Set type: metabolite
Association: protein-metabolite associations by manual literature curation
Measurement: association by literature curation

Genes (77):
PLA2G2F, ATP10A, PLA2G15, CLC, PLD3, LYPLA1, PLA2G4D, ATP9A, PITPNA, PLD4, PLA2G4E, PEBP4, PLA2G10, ATP10D, PLA2G2E, PLA2G4F, PTDSS1, ARFGAP1, PCTP, PLSCR5, PLSCR4, PITPNM3, LPCAT3, ATP8B4, APOA5,
ATP8B1, PLB1, ATP8B2, SCGB1A1, PLA2G6, PLTP, ATP8A1, PITPNM2, PCYT1A, LYPLA2, PLA2G3, CHPT1, PLA2G1B, LRAT, PLA2G2A, PLA2G5, PLA2G12B, PLSCR1, ATP8B3, PLA2G2C, PLD1, PLA2G2D, MOGAT2, PLCD3, ATP8A2,
ATP10B, BDH1, SGMS1, PCYT1B, LPCAT1, ATP11B, ATP11C, LPCAT2, PEMT, PLSCR2, PLD2, PITPNM1, PLSCR3, CHKA, PLA2G4C, LCAT, ABCB4, PITPNB, PEBP1, PLA2G4A, PLA2G4B, PNPLA6, PLA2G12A, CEPT1, PLD6,
ATP11A, SGMS2
